Organism: Homo sapiens
Source: Harmonizome dataset GeneSigDB Published Gene Signatures
Set type: PubMedID
Association: gene-PubMedID associations by PubMedID of publication reporting gene signature
Measurement: association by data aggregation

Genes (28):
- MTTP (microsomal triglyceride transfer protein)
- IFNGR2 (interferon gamma receptor 2)
- ITGB5 (integrin subunit beta 5)
- COL1A2 (collagen type I alpha 2 chain)
- LUM (lumican)
- CXCL14 (C-X-C motif chemokine ligand 14)
- ARHGDIB (Rho GDP dissociation inhibitor beta)
- SERPINE2 (serpin family E member 2)
- FN1 (fibronectin 1)
- DCN (decorin)
- IFITM2 (interferon induced transmembrane protein 2)
- RAB31 (RAB31, member RAS oncogene family)
- MGST3 (microsomal glutathione S-transferase 3)
- TMSB10 (thymosin beta 10)
- SFRP2 (secreted frizzled related protein 2)
- KRT19 (keratin 19)
- ARL6IP5 (ARF like GTPase 6 interacting protein 5)
- FSTL1 (follistatin like 1)
- SPARC (secreted protein acidic and cysteine rich)
- UFD1 (ubiquitin recognition factor in ER associated degradation 1)
- TMSB4Y (thymosin beta 4 Y-linked)
- PTMA (prothymosin alpha)
- VIM (vimentin)
- SOX5 (SRY-box transcription factor 5)
- VCAN (versican)
- TMSB4X (thymosin beta 4 X-linked)
- IGLL1 (immunoglobulin lambda like polypeptide 1)
- A2M (alpha-2-macroglobulin)

Gene list: 12679940-Table1
Study: PMID:12679940
Link: http://genesigdb.org/genesigdb/signaturedetail.jsp?signatureId=12679940-Table1
